pulpitis
Homo sapiens, Alliance of Genome Resources disease annotations

A dental pulp disease characterized by inflammation.

Identifier: DOID:11121
Synonyms: endodontic inflammation; endodontic inflammations; pulpitides
Parent terms: is a dental pulp disease
Evidence codes: IEA electronic annotation

Associated genes (3):
- IFNG (interferon gamma): marker via orthology, IEA based on Ifng (Rno)
- IL1R1 (interleukin 1 receptor type 1): marker via orthology, IEA based on Il1r1 (Rno)
- TLR4 (toll like receptor 4): marker via orthology, IEA based on Tlr4 (Rno)
